Organism: Homo sapiens
Source: DisGeNET, all sources
Class: Neoplastic Process

Score 0.3 or more (59):
- TP53 (tumor protein p53)
- KIT (KIT proto-oncogene, receptor tyrosine kinase)
- GJA1 (gap junction protein alpha 1)
- NOTCH3 (notch receptor 3)
- PTGS2 (prostaglandin-endoperoxide synthase 2)
- HRAS (HRas proto-oncogene, GTPase)
- AKT1 (AKT serine/threonine kinase 1)
- AQP3 (aquaporin 3 (Gill blood group))
- ERCC2 (ERCC excision repair 2, TFIIH core complex helicase subunit)
- TGFBR1 (transforming growth factor beta receptor 1)
- XPA (XPA, DNA damage recognition and repair factor)
- ERBB3 (erb-b2 receptor tyrosine kinase 3)
- GLI2 (GLI family zinc finger 2)
- KRT1 (keratin 1)
- KRT17 (keratin 17)
- PTCH1 (patched 1)
- AIRE (autoimmune regulator)
- PTK2B (protein tyrosine kinase 2 beta)
- GYPA (glycophorin A (MNS blood group))
- IGF1 (insulin like growth factor 1)
- MMP9 (matrix metallopeptidase 9)
- NFE2L2 (NFE2 like bZIP transcription factor 2)
- NOTCH1 (notch receptor 1)
- ODC1 (ornithine decarboxylase 1)
- TGFB1 (transforming growth factor beta 1)
- XRCC3 (X-ray repair cross complementing 3)
- ASIP (agouti signaling protein)
- CASP8 (caspase 8)
- CASP10 (caspase 10)
- CEBPA (CCAAT enhancer binding protein alpha)
- CSF3 (colony stimulating factor 3)
- CSNK2A1 (casein kinase 2 alpha 1)
- CSNK2A2 (casein kinase 2 alpha 2)
- CSNK2B (casein kinase 2 beta)
- EPHX1 (epoxide hydrolase 1)
- ERBB4 (erb-b2 receptor tyrosine kinase 4)
- FLT1 (fms related receptor tyrosine kinase 1)
- GJB2 (gap junction protein beta 2)
- GJB5 (gap junction protein beta 5)
- GSTT1 (glutathione S-transferase theta 1)
- HIF1A (hypoxia inducible factor 1 subunit alpha)
- IGF1R (insulin like growth factor 1 receptor)
- IL1A (interleukin 1 alpha)
- IVL (involucrin)
- KRT10 (keratin 10)
- LORICRIN (loricrin cornified envelope precursor protein)
- NOTCH2 (notch receptor 2)
- NOTCH4 (notch receptor 4)
- NPPA (natriuretic peptide A)
- POLE (DNA polymerase epsilon, catalytic subunit)
- PPARD (peroxisome proliferator activated receptor delta)
- RELA (RELA proto-oncogene, NF-kB subunit)
- SMO (smoothened, frizzled class receptor)
- SOD2 (superoxide dismutase 2)
- SP1 (Sp1 transcription factor)
- TYR (tyrosinase)
- HCAR3 (hydroxycarboxylic acid receptor 3)
- POT1 (protection of telomeres 1)
- HCAR2 (hydroxycarboxylic acid receptor 2)

Score 0.1 to 0.3 (33):
CDKN2A, MSH2, CYLD, CTNNB1, APC, COL1A1, PDGFB, CD28, CTLA4, FLT4, KDSR, GJB3, HPGD, LMNA, MDM2, MUTYH, NTHL1, GPR143, OCRL, PDGFRB, RMRP, SLCO2A1, SNAI2, TNFRSF1B, VEGFC,
GNA14, PMVK, CHEK2, MBTPS2, GJC2, PERP, GJB4, TRPV3

Score below 0.1, mostly text-mined (271):
MC1R, BCL2, BRAF, EGFR, FGFR3, MRC1, MT-CO2, MTCO2P12, CCND1, GLI1, MGMT, PLAT, STAT3, FLCN, CASP3, CD34, E2F1, ERBB2, XRCC1, ALOX12, ALOX15, CHUK, CNR1, CNR2, ATF2,
MAPK14, EGF, EPHA1, MTOR, HLA-G, TNC, IFNA1, IFNA13, IFNG, KRT5, SMAD2, MLH1, MMP11, MMP19, NF2, NME1, NPM1, POLH, KLK6, PTPN2, AURKA, TERT, TIMP2, VEGFA, KHDRBS1,
SIRT1, HPGDS, TFAP2E, H3P10, ACACA, ADM, AKT2, KLK3, AQP1, AXL, BMI1, RUNX1, RUNX3, CCND3, TNFRSF8, CD44, CDC25B, CDC25C, CDK4, CDK6, CDKN1A, CDKN2B, CDKN3, CEBPD, CLU,
CCR6, CMKLR1, CRK, VCAN, CTNND1, CYP2B6, DDB2, DPP4, DSC2, DSC3, DUSP1, TYMP, EFNB2, EPHA2, EREG, F2RL1, F2RL2, FANCD2, FGFR2, FUT1, GABPA, GATA6, CXCR3, CXCL1, GSTA4,
GSTM1, MSH6, GTF2H1, HGF, HMGA1, HNRNPK, HOXC4, HRG, HSPG2, CCN1, IKBKB, IL1B, IRF1, ITGAE, KRAS, KRT8, KRT15, KRT19, LGALS3, LIF, LOX, BCAM, SMAD7, MEN1, MME,
MMP2, MMP10, MMP14, MTAP, MYB, NCAM1, NME2, NOS2, NTRK1, NTRK3, OGG1, P2RX5, P2RX7, P2RY1, P2RY2, PCSK6, PCNA, PIK3CA, PML, PRKCD, MAPK1, PSEN1, PTH, RAC1, RALGDS,
RARA, RBP4, RET, TRIM27, RNASE4, RPA1, RPE65, S100A4, S100A7, S100A8, S100A9, SERPINB4, CCL22, SDC1, SOS1, SOS2, SOX9, SOX10, ADAM17, TBX1, TAFAZZIN, TRBV20OR9-2, TERF2, TFAP2A, THBS1,
TCHH, TIAM1, TIMP1, TP53BP1, TRAF1, TSC1, TSC2, UBE2B, USP1, VCAM1, VDR, TRPV1, WNT10B, XBP1, XPC, AIMP2, ADAM12, KMT2D, USP11, BAP1, IKBKG, LGR5, PEA15, PROM1, NR1I2,
SQSTM1, SOCS3, IL32, GPR55, KLF4, SLIT2, LONP1, GRAP2, ABCG2, TBPL1, PTGES, CLOCK, CASP8AP2, SCO2, HDAC6, DNM1L, SMNDC1, YAP1, AHSA1, PDPN, POLQ, NES, CCL27, RAB40B, PADI2,
DICER1, CASP14, NUP62, RNF19A, CLIC4, LRIG1, POLDIP2, GREM1, FETUB, CD274, SPANXA1, IL22, DESI2, DCTN4, LEF1, TLR7, ISYNA1, RAB23, ERRFI1, KRT20, CCHCR1, SLC52A1, PARD3, SLC12A9, ACKR3,
CD248, ZMIZ1, ADAMTSL3, AICDA, OVOL2, LGR6, XYLT2, MMRN2, WNT10A, TSGA10, AFAP1L2, SLCO6A1, PDIK1L, GSTK1, MIR21, XRCC6P5, SPANXA2, CCR2, LOC100505909, TMX2-CTNND1, COMMD3-BMI1

Disease: Skin Neoplasms
UMLS: C0037286
